Organism: Danio rerio
Source: Gene Ontology annotations
Aspect: biological process
Evidence codes: IBA biological aspect of ancestor; IMP mutant phenotype; ISS sequence or structural similarity

Genes annotated directly (4):
- igfbp2a (insulin like growth factor binding protein 2a): involved in, IMP PMID:10611375; IBA
- igfbp2b (insulin like growth factor binding protein 2b): involved in, ISS; IBA
- igfbp5b (insulin like growth factor binding protein 5b): involved in, IBA
- igfbp6b (insulin like growth factor binding protein 6b): involved in, IBA

Further genes annotated to more specific terms (4):
pitpnc1a inppl1a cilp inppl1b

GO term: regulation of insulin-like growth factor receptor signaling pathway
Any process that modulates the frequency, rate or extent of insulin-like growth factor receptor signaling.
Identifier: GO:0043567
Synonyms: regulation of IGF receptor signaling pathway; regulation of IGF receptor signalling pathway; regulation of insulin-like growth factor receptor signalling pathway
Parent terms: is a regulation of signal transduction
Regulates: regulates insulin-like growth factor receptor signaling pathway
Child terms with annotated genes: negative regulation of insulin-like growth factor receptor signaling pathway (4)
